TG(22:4(7Z,10Z,13Z,16Z)/20:3n6/22:4(7Z,10Z,13Z,16Z))
Homo sapiens, Harmonizome dataset HMDB Metabolites of Enzymes

Link: http://www.hmdb.ca/metabolites/HMDB54802
Set type: metabolite
Association: protein-metabolite associations by manual literature curation
Measurement: association by literature curation

Genes (34):
- APOA1 (apolipoprotein A1)
- APOA4 (apolipoprotein A4)
- APOA5 (apolipoprotein A5)
- APOB (apolipoprotein B)
- APOC3 (apolipoprotein C3)
- APOE (apolipoprotein E)
- CD36 (CD36 molecule (CD36 blood group))
- CEL (carboxyl ester lipase)
- CES1 (carboxylesterase 1)
- CETP (cholesteryl ester transfer protein)
- CPT1A (carnitine palmitoyltransferase 1A)
- CPT1B (carnitine palmitoyltransferase 1B)
- CPT2 (carnitine palmitoyltransferase 2)
- DGAT1 (diacylglycerol O-acyltransferase 1)
- DGAT2 (diacylglycerol O-acyltransferase 2)
- LIPA (lipase A, lysosomal acid type)
- LIPC (lipase C, hepatic type)
- LIPE (lipase E, hormone sensitive type)
- LIPF (lipase F, gastric type)
- LIPG (lipase G, endothelial type)
- LPL (lipoprotein lipase)
- MGLL (monoglyceride lipase)
- MOGAT1 (monoacylglycerol O-acyltransferase 1)
- MOGAT2 (monoacylglycerol O-acyltransferase 2)
- MOGAT3 (monoacylglycerol O-acyltransferase 3)
- MTTP (microsomal triglyceride transfer protein)
- P4HB (prolyl 4-hydroxylase subunit beta)
- PLB1 (phospholipase B1)
- PNLIP (pancreatic lipase)
- PNLIPRP1 (pancreatic lipase related protein 1)
- PNLIPRP2 (pancreatic lipase related protein 2 (gene/pseudogene))
- PNPLA3 (patatin like domain 3, 1-acylglycerol-3-phosphate O-acyltransferase)
- PNPLA4 (patatin like domain 4, phospholipase and triacylglycerol lipase)
- SLC27A1 (solute carrier family 27 member 1)
